Organism: Saccharomyces cerevisiae
Source: YeastEnrichr library GO Biological Process 2018
Set type: genes annotated to a Gene Ontology biological process

Genes (15):
- YAP5 (Yap5p)
- DEP1 (Rpd3L histone deacetylase complex subunit DEP1)
- CTI6 (Cti6p)
- SDS3 (Sds3p)
- UME1 (Ume1p)
- WTM1 (transcriptional modulator)
- HST2 (histone deacetylase HST2)
- PHO23 (Pho23p)
- SIF2 (Sif2p)
- RXT2 (Rxt2p)
- MCM5 (MCM DNA helicase complex subunit MCM5)
- RPD3 (histone deacetylase RPD3)
- SIN3 (transcriptional regulator SIN3)
- SAP30 (Sap30p)
- WTM2 (transcriptional modulator)

Gene list: negative regulation of chromatin silencing at telomere (GO:0031939)
